PCED1B
Homo sapiens, Harmonizome dataset Pathway Commons Protein-Protein Interactions

PC-esterase domain containing 1B. This gene encodes a protein that belongs to the GDSL/SGNH-like acyl-esterase family. Members of this family are hydrolases thought to function in modification of biopolymers on the cell surface. Alternate splicing results in multiple transcript variants encoding different isoforms. [provided by RefSeq, Jul 2013] (NCBI Entrez Gene Database, 91523)

Link: http://www.ncbi.nlm.nih.gov/gene/91523
Set type: interacting protein
Association: protein-protein associations from low-throughput or high-throughput protein-protein interaction data
Measurement: association by data aggregation

Genes (127):
- ADRA1B (adrenoceptor alpha 1B)
- AGA (aspartylglucosaminidase)
- AHSG (alpha 2-HS glycoprotein)
- ALB (albumin)
- AMPD3 (adenosine monophosphate deaminase 3)
- AP1M1 (adaptor related protein complex 1 subunit mu 1)
- AP4E1 (adaptor related protein complex 4 subunit epsilon 1)
- APOA1 (apolipoprotein A1)
- APOA2 (apolipoprotein A2)
- APOA4 (apolipoprotein A4)
- APOC1 (apolipoprotein C1)
- APOC2 (apolipoprotein C2)
- APOC3 (apolipoprotein C3)
- APOE (apolipoprotein E)
- ATM (ATM serine/threonine kinase)
- BBC3 (BCL2 binding component 3)
- CABLES1 (Cdk5 and Abl enzyme substrate 1)
- CACNA1I (calcium voltage-gated channel subunit alpha1 I)
- CAMTA1 (calmodulin binding transcription activator 1)
- CDC45 (cell division cycle 45)
- CDCP1 (CUB domain containing protein 1)
- CEP44 (centrosomal protein 44)
- CFB (complement factor B)
- CFD (complement factor D)
- CFH (complement factor H)
- CHKB (choline kinase beta)
- CLCA2 (chloride channel accessory 2)
- CNOT1 (CCR4-NOT transcription complex subunit 1)
- CRB1 (crumbs cell polarity complex component 1)
- CROT (carnitine O-octanoyltransferase)
- CST3 (cystatin C)
- DCC (DCC netrin 1 receptor)
- DCD (dermcidin)
- DDB1 (damage specific DNA binding protein 1)
- DERL1 (derlin 1)
- DGKG (diacylglycerol kinase gamma)
- DICER1 (dicer 1, ribonuclease III)
- DMD (dystrophin)
- EXOC6 (exocyst complex component 6)
- F2 (coagulation factor II, thrombin)
- F7 (coagulation factor VII)
- FGA (fibrinogen alpha chain)
- FN1 (fibronectin 1)
- GABBR1 (gamma-aminobutyric acid type B receptor subunit 1)
- GARIN5B (golgi associated RAB2 interactor family member 5B)
- GCN1 (GCN1 activator of EIF2AK4)
- GFAP (glial fibrillary acidic protein)
- GJC2 (gap junction protein gamma 2)
- GRAP2 (GRB2 related adaptor protein 2)
- GSN (gelsolin)
- HBA2 (hemoglobin subunit alpha 2)
- HP (haptoglobin)
- HPX (hemopexin)
- IGDCC4 (immunoglobulin superfamily DCC subclass member 4)
- IGHG1 (immunoglobulin heavy constant gamma 1 (G1m marker))
- IGKC (immunoglobulin kappa constant)
- ITGA2 (integrin subunit alpha 2)
- ITGB5 (integrin subunit beta 5)
- ITIH1 (inter-alpha-trypsin inhibitor heavy chain 1)
- JARID2 (jumonji and AT-rich interaction domain containing 2)
- KCNMA1 (potassium calcium-activated channel subfamily M alpha 1)
- KIAA0232 (KIAA0232)
- KLK3 (kallikrein related peptidase 3)
- KRT1 (keratin 1)
- KRT10 (keratin 10)
- KRT13 (keratin 13)
- KRT14 (keratin 14)
- KRT16 (keratin 16)
- KRT5 (keratin 5)
- KRT6A (keratin 6A)
- KRT6B (keratin 6B)
- KRT9 (keratin 9)
- LAT (linker for activation of T cells)
- LDB3 (LIM domain binding 3)
- MIA2 (MIA SH3 domain ER export factor 2)
- MYL4 (myosin light chain 4)
- MYLK3 (myosin light chain kinase 3)
- NCOA3 (nuclear receptor coactivator 3)
- NLRC4 (NLR family CARD domain containing 4)
- NPHS1 (NPHS1 adhesion molecule, nephrin)
- OBSL1 (obscurin like cytoskeletal adaptor 1)
- OR2T6 (olfactory receptor family 2 subfamily T member 6)
- OR3A2 (olfactory receptor family 3 subfamily A member 2)
- OR8D2 (olfactory receptor family 8 subfamily D member 2)
- PALB2 (partner and localizer of BRCA2)
- PCDH1 (protocadherin 1)
- PDE4B (phosphodiesterase 4B)
- PDZRN4 (PDZ domain containing ring finger 4)
- PEG3 (paternally expressed 3)
- PF4V1 (platelet factor 4 variant 1)
- PHC3 (polyhomeotic homolog 3)
- PLA2G4F (phospholipase A2 group IVF)
- PLAG1 (PLAG1 zinc finger)
- PPBP (pro-platelet basic protein)
- PRSS1 (serine protease 1)
- PRSS3 (serine protease 3)
- QTRT2 (queuine tRNA-ribosyltransferase accessory subunit 2)
- RANBP2 (RAN binding protein 2)
- RANBP3 (RAN binding protein 3)
- RESF1 (retroelement silencing factor 1)
- RLF (RLF zinc finger)
- RYR2 (ryanodine receptor 2)
- SACS (sacsin molecular chaperone)
- SCAF1 (SR-related CTD associated factor 1)
- SCN5A (sodium voltage-gated channel alpha subunit 5)
- SERPING1 (serpin family G member 1)
- SETX (senataxin)
- SGO2 (shugoshin 2)
- SH3BP5 (SH3 domain binding protein 5)
- SLA2 (Src like adaptor 2)
- SLC1A5 (solute carrier family 1 member 5)
- SLC25A13 (solute carrier family 25 member 13)
- SLC9A8 (solute carrier family 9 member A8)
- SORBS3 (sorbin and SH3 domain containing 3)
- SPAST (spastin)
- SPATA31A7 (SPATA31 subfamily A member 7)
- ST13 (ST13 Hsp70 interacting protein)
- THRAP3 (thyroid hormone receptor associated protein 3)
- TIAM1 (TIAM Rac1 associated GEF 1)
- TLN2 (talin 2)
- TRAPPC11 (trafficking protein particle complex subunit 11)
- TSC22D1 (TSC22 domain family member 1)
- TTN (titin)
- TTPAL (alpha tocopherol transfer protein like)
- TTR (transthyretin)
- ZNF232 (zinc finger protein 232)
- ZNF292 (zinc finger protein 292)
